Organism: Macaca mulatta
Source: Gene Ontology annotations
Aspect: molecular function
Evidence codes: IEA electronic annotation

Genes annotated directly (2):
- BRS3: enables, IEA
- NMBR: enables, IEA

GO term: bombesin receptor activity
Combining with bombesin to initiate a change in cell activity.
Identifier: GO:0004946
Parent terms: is a neuropeptide receptor activity
